Disease: neurodevelopmental disorder with hypotonia, impaired language, and dysmorphic features
Species: Homo sapiens
Database: GenCC gene-disease validity submissions
Identifier: MONDO:0014699

Genes (2):
- CAMK2B (calcium/calmodulin dependent protein kinase II beta): definitive (autosomal dominant, Illumina) PMID:25127391 PMID:29100089
- CHAMP1 (chromosome alignment maintaining phosphoprotein 1): definitive (autosomal dominant, Ambry Genetics); strong (autosomal dominant, Labcorp Genetics (formerly Invitae)) PMID:26340335 PMID:26751395; definitive (autosomal dominant, G2P) PMID:26340335 PMID:26751395; supportive (autosomal dominant, Orphanet) PMID:35271727 PMID:37628598
